microRNA set: carbon dioxide transport (GO:0015670)
Species: Homo sapiens
Database: miEAA, GO Annotations indirect mature

microRNAs (84):
hsa-let-7a-5p, hsa-let-7b-5p, hsa-let-7c-5p, hsa-let-7d-5p, hsa-let-7e-5p, hsa-let-7f-5p, hsa-let-7g-5p, hsa-let-7i-5p, hsa-miR-1273h-5p, hsa-miR-148b-3p, hsa-miR-149-3p, hsa-miR-1827, hsa-miR-188-5p, hsa-miR-194-5p, hsa-miR-23b-3p, hsa-miR-26a-5p, hsa-miR-26b-5p, hsa-miR-30b-3p, hsa-miR-30c-1-3p, hsa-miR-30c-2-3p, hsa-miR-3178, hsa-miR-320a-3p, hsa-miR-335-5p, hsa-miR-3689a-3p, hsa-miR-3689b-3p,
hsa-miR-3689c, hsa-miR-377-5p, hsa-miR-3927-3p, hsa-miR-3929, hsa-miR-4252, hsa-miR-4451, hsa-miR-4458, hsa-miR-4478, hsa-miR-4479, hsa-miR-4500, hsa-miR-4537, hsa-miR-455-3p, hsa-miR-4649-3p, hsa-miR-4722-5p, hsa-miR-4728-5p, hsa-miR-4768-3p, hsa-miR-4780, hsa-miR-4793-3p, hsa-miR-485-5p, hsa-miR-508-5p, hsa-miR-555, hsa-miR-5690, hsa-miR-5694, hsa-miR-6086, hsa-miR-623,
hsa-miR-6499-3p, hsa-miR-6512-3p, hsa-miR-6516-5p, hsa-miR-661, hsa-miR-665, hsa-miR-6720-5p, hsa-miR-6742-3p, hsa-miR-6779-5p, hsa-miR-6780a-5p, hsa-miR-6780b-3p, hsa-miR-6785-5p, hsa-miR-6788-5p, hsa-miR-6799-5p, hsa-miR-6808-5p, hsa-miR-6831-5p, hsa-miR-6840-3p, hsa-miR-6849-3p, hsa-miR-6861-5p, hsa-miR-6866-3p, hsa-miR-6883-5p, hsa-miR-6884-5p, hsa-miR-6893-5p, hsa-miR-7106-5p, hsa-miR-7160-5p, hsa-miR-766-3p,
hsa-miR-7703, hsa-miR-7977, hsa-miR-887-5p, hsa-miR-890, hsa-miR-9-5p, hsa-miR-92a-3p, hsa-miR-940, hsa-miR-98-5p, hsa-miR-99b-3p
